Organism: Caenorhabditis elegans
Source: WormBase anatomy annotations

Genes expressed here: enriched, WBPaper00050990 (271):
F21A3.2 rde-10 acr-12 cku-70 twk-39 enu-3.5 nspc-1 egl-36 R10E9.2 nssp-46 ugt-29 T05A10.6 sphr-1 wshc-4 ahr-1 K11H12.9 lgc-46 tofu-6 T13F3.8 Y46D2A.1 sto-6 glb-7 enu-3.4 prom-1 ZK1098.9
pph-6 glb-19 lgc-39 cyp-14A1 madd-3 snpc-1.2 F10G7.10 T23G11.1 R12G8.1 Y106G6G.2 nspd-3 Y54G11A.3 R10D12.6 twk-16 F54F7.3 acc-4 npr-32 ser-4 kvs-1 gst-9 B0348.2 Y111B2A.2 F46C3.7 nspc-2 ttr-7
Y54G11A.14 F59A7.5 srp-2 F59A7.2 ZK721.3 scd-2 glb-6 C07G3.10 C24D10.5 frpr-14 slcf-2 npr-23 ceh-17 K01A6.4 ipp-5 cyp-13A8 nspa-6 npr-4 ddn-2 Y39F10C.1 R09E10.13 Y22D7AL.7 enri-2 trp-2 hst-3.2
glr-5 dbd-15 C56A3.8 C45H4.14 set-19 ubc-17 R12B2.3 C32E8.12 F08C6.5 pdk-1 pept-3 K09G1.2 arrd-26 irld-14 T02E1.6 xpd-1 Y32G9B.1 immp-1 H04M03.12 elli-1 ptr-12 smc-3 ceh-24 sulp-1 npr-29
rpi-2 C46A5.6 C37H5.13 F09E5.9 cdh-1 tpp-2 spp-26 F52H2.1 bath-30 F52D10.4 F45E1.2 Y62H9A.3 rab-37 C41H7.2 dmsr-3 glb-22 efn-4 Y53F4A.2 ins-11 dop-2 fnci-1 T01C1.4 srt-7 K07A1.13 chtl-1
msp-65 Y73F4A.1 elmd-1 zyg-1 C10C6.7 C47E8.3 Y47G6A.3 rig-5 F08B4.8 F54B3.4 T23F2.2 ksr-1 F47F2.1 C39F7.1 taf-7.2 tmem-39 tig-2 Y43F8B.28 M04G7.1 elo-8 C36H8.1 mcm-2 F36H12.4 sfxn-2 pll-1
glb-29 nspc-4 nspc-3 F41E6.1 enu-3.2 Y49F6B.8 cpb-1 frpr-18 F17A9.4 F49B2.7 nep-11 M05B5.7 Y51B9A.7 nlp-56 erh-2 tbx-34 klc-1 T10D4.6 Y37F4.1 C45G9.12 Y54G2A.16 clc-7 BE10.1 C06A12.3 dmsr-6
F41G3.10 R07B7.2 T28H10.1 ntr-2 glc-3 F28H6.4 gpr-158 kqt-1 nlr-1 cylc-2 ZK909.6 hot-8 F16B3.3 del-1 rab-11.2 F43G9.21 F53A2.3 eipr-1 Y52B11A.11 C06G4.4 F52F10.2 rig-3 prhg-1 zfr-1 F36D1.12
C01G10.14 Y47D3A.34 dyf-5 lsm-4 ecps-1 cfz-2 W02D9.7 npr-35 F31B12.3 mina-1 Y9D1A.1 Y87G2A.20 F47B3.4 nca-2 ZK994.6 zig-4 sydn-1 nspa-4 ceh-6 Y113G7C.1 F36D1.9 slo-1 Y49A10A.2 Y54F10AM.11 sro-1
F40D4.13 hmg-20 R148.5 acdh-13 D1081.4 spe-15 C24A11.1 ZC412.5 frpr-21 K07H8.5 F08G12.1 M05D6.8 nlp-70 Y23H5A.2 enu-3.6 arrd-16 mppa-1 F23C8.3 F19C7.4 tmem-132 twk-17 Y73B3A.4 C12D5.4 Y76B12C.9 lgc-53
T26E3.10 ins-13 inx-22 F45G2.7 EGAP5.1 mbtr-1 gly-12 Y73B6BL.288 C01G5.4 Y14H12B.2 nspa-7 C09G1.4 lin-8 M04C7.4 tfg-1 nssp-29 nssp-39 spg-7 F27C1.4 K10C2.12 Y57A10C.9

Genes expressed here: enriched, WBPaper00050990; WBPaper00061651 (4):
dop-5 gbb-2 nmr-2 nssp-80

Genes expressed here: enriched, WBPaper00061651 (127):
- ubh-1 (Ubiquitin carboxyl-terminal hydrolase)
- lfi-1 (Rootletin-like coiled-coil domain-containing protein)
- rol-6 (Cuticle collagen rol-6)
- R107.5 (uncharacterized protein)
- tpan-1 (Antitoxin)
- F44E5.4 (Heat shock protein 70)
- snt-1 (C2 domain-containing protein;Synaptotagmin-1)
- rpl-36A (Large ribosomal subunit protein eL42)
- hsp-16.41 (Heat shock protein Hsp-16.41)
- cah-3 (Putative carbonic anhydrase 3)
- nlp-15 (Neuropeptide-Like Protein)
- mca-2 (Calcium-transporting ATPase)
- rrn-3.56 (rRNA)
- Y43F8B.2 (GSKIP domain-containing protein)
- rrn-3.1 (26S ribosomal RNA)
- cnb-1 (EF-hand domain-containing protein;Protein phosphatase 2B regulatory subunit cnb-1)
- ttll-12 (Tubulin--tyrosine ligase-like protein 12)
- F48C5.2 (Apple domain-containing protein)
- srlf-31 (SXP/RAL-2 family protein Ani s 5-like cation-binding domain-containing protein)
- rpl-10L (Large ribosomal subunit protein uL16)
- rilp-1 (RILP-like protein 1)
- tent-5 (polynucleotide adenylyltransferase)
- F28F9.3 (Neuropeptide-Like Protein)
- rpn-11 (26S proteasome non-ATPase regulatory subunit 14)
- cyn-7 (Peptidyl-prolyl cis-trans isomerase 7)
- snn-1 (ATP-grasp domain-containing protein)
- T19H5.4 (uncharacterized protein)
- Y61A9LA.1 (Major facilitator superfamily (MFS) profile domain-containing protein)
- pdf-1 (Pigment dispersing factor homolog pdf-1)
- nlp-10 (Neuropeptide-Like Protein)
- unc-54 (Myosin-4)
- R01H2.7 (Calsyntenin-1-like)
- rps-27A (Ubiquitin-like protein 1)
- mihp-1 (MIP-1-5)
- flp-14 (KHEYLRF-amide 4)
- AH9.6 (uncharacterized protein)
- T04C9.1 (Rho GTPase-activating protein 26;SH3 domain-containing protein)
- H11E01.3 (Serine-rich adhesin for platelets;Serine/arginine repetitive matrix protein 2)
- glr-1 (Glutamate receptor 1)
- W02C12.2 (CX3C2 protein;Proteolipid protein 2)
- ZK673.11 (Protein aurora borealis)
- nep-21 (Neprilysin-2;Neprilysin-21)
- nssp-15 (uncharacterized protein)
- nlp-82 (Neuropeptide-Like Protein)
- sax-7 (Fibronectin type-III domain-containing protein;Neuroglian)
- unc-44 (AO66 ankyrin;Ankyrin-2;Trans-sialidase;UNC-44;ZU5 domain-containing protein)
- spc-1 (Spectrin alpha chain)
- gst-1 (Glutathione S-transferase P)
- lgc-49 (Ligand-Gated ion Channel)
- sbt-1 (Neuroendocrine protein 7B2)
- nssp-28 (UPF0506 domain-containing protein)
- rpl-37.1 (Ribosomal protein L37)
- tbc-8 (Rab GTPase-activating protein tbc-8)
- nssp-68 (Neuropeptide-Like Protein)
- Y55B1BR.6 (Ovule protein)
- cal-2 (EF-hand domain-containing protein)
- flp-20 (FMRF-Like Peptide)
- cex-1 (Calexcitin-1)
- chdp-1 (Calponin homology domain-containing protein)
- F43C9.2 (Calmodulin;EF-hand domain-containing protein)
- flp-26 (GGAGEPLAFSPDMLSLRF-amide)
- F55C12.4 (uncharacterized protein)
- rpl-29 (60S ribosomal protein L29)
- F07A5.4 (Olfactomedin-like domain-containing protein)
- scp-1 (Sterol regulatory element-binding protein cleavage-activating protein;WD_REPEATS_REGION domain-containing protein)
- T13H5.1 (Receptor-type tyrosine-protein phosphatase kappa;Receptor-type tyrosine-protein phosphatase mu;protein-tyrosine-phosphatase)
- cdka-1 (Cyclin-dependent kinase 5 activator 1)
- flp-25 (FMRF-Like Peptide)
- B0207.10 (uncharacterized protein)
- E02A10.3 (EF-hand domain-containing protein)
- lgc-12 (Ligand-Gated ion Channel)
- sol-2 (CUB domain-containing protein)
- unc-76 (MitMem_reg domain-containing protein;UNC-76)
- sto-2 (Stomatin-2)
- twk-18 (TWiK family of potassium channels protein 18)
- nssp-19 (Neuropeptide-Like Protein)
- unc-53 (Adapter protein unc-53;Calponin-homology (CH) domain-containing protein)
- npr-26 (G-protein coupled receptors family 1 profile domain-containing protein)
- stg-2 (STarGazin (mammalian calcium channel) homolog)
- nac-3 (Sodium-dependent high-affinity dicarboxylate transporter 3)
- rpl-24 (Large ribosomal subunit protein eL24)
- K07C11.7 (Calcineurin-like phosphoesterase domain-containing protein;UPF0046 protein K07C11.7)
- nra-1 (Nicotinic receptor-associated protein 1)
- dbt-1 (Lipoamide acyltransferase component of branched-chain alpha-keto acid dehydrogenase complex, mitochondrial)
- glb-24 (Globin domain-containing protein)
- flp-2 (SPREPIRF-amide)
- ten-1 (EGF-like domain-containing protein;Teneurin-1;Tox-GHH domain-containing protein)
- ncam-1 (NCAM (neural cell adhesion molecule) homolog)
- hot-9 (Homolog of Odr-2 (Two))
- lin-31 (Protein lin-31)
- K10C9.1 (Neuropeptide-Like Protein)
- rplp-0 (Large ribosomal subunit protein uL10)
- ftt-2 (14-3-3 domain-containing protein;14-3-3-like protein 2)
- T26C5.4 (uncharacterized protein)
- hsp-16.11 (Heat shock protein Hsp-16.1/Hsp-16.11)
- lec-2 (32 kDa GBP;Galectin)
- nlp-1 (Neuropeptide-like protein 1)
- glr-2 (Glutamate receptor 2)
- hsp-16.2 (Heat shock protein hsp-16.2;SHSP domain-containing protein)
- C30E1.9 (ncRNA)
- sgk-1 (Serine/threonine-protein kinase sgk-1)
- ben-1 (Tubulin beta chain)
- cmd-1 (Calmodulin;EF-hand domain-containing protein)
- sup-1 (Protein SUP-1)
- Y54E2A.10 (uncharacterized protein)
- nhr-95 (Nuclear Hormone Receptor family)
- ND6 (NADH dehydrogenase subunit 6)
- rpl-38 (Large ribosomal subunit protein eL38)
- glb-11 (GLoBin related)
- mec-12 (Detyrosinated tubulin alpha-3 chain)
- ZK380.6 (uncharacterized protein)
- flp-22 (SPSAKWMRF-amide 3)
- ZK470.1 (Mpv17-like protein 2)
- unc-70 (Spectrin beta chain)
- tbb-2 (Tubulin beta-2 chain)
- rps-29 (Small ribosomal subunit protein uS14)
- C02B10.3 (EGF-like domain-containing protein C02B10.3)
- T19D12.6 (Laminin G domain-containing protein)
- tax-6 (Serine/threonine-protein phosphatase 2B catalytic subunit)
- tba-1 (Tubulin alpha chain)
- F13E9.11 (uncharacterized protein)
- cha-1 (Choline O-acetyltransferase)
- F44E5.5 (Heat shock protein 70)
- F49E2.5 (Nucleolar protein 16;Translation initiation factor IF-2)
- rskn-1 (Putative ribosomal protein S6 kinase alpha-1;Ribosomal protein S6 kinase)
- Y65B4A.2 (Peptidase C1A papain C-terminal domain-containing protein)
- tba-2 (Tubulin alpha-2 chain)

Further genes annotated to more specific terms (195):
ace-2, acr-17, acr-24, acr-5, add-1, adm-4, arrd-5, asic-1, B0207.2, B0207.9, B0222.15, C05D12.7, C07A4.2, C24A3.10, C24A3.4, C39D10.11, C44B12.6, C46C11.3, C54D10.5, cal-3, cam-1, cat-6, ceh-100, ceh-14, ceh-18,
ceh-21, ceh-30, ceh-38, ceh-39, ceh-41, ceh-44, ceh-48, ceh-58, ceh-74, ceh-82, ceh-88, ceh-89, cfi-1, che-3, cho-1, clh-2, col-105, cpd-2, cpna-4, D1005.6, daf-38, deg-1, deg-3, des-2, dgk-5,
dhc-3, dkf-1, dpf-1, dyc-1, dzpr-1, egl-3, egl-47, egl-5, eva-1, exc-7, F13H6.5, F20A1.2, F23C8.13, F32D8.3, F38G1.3, F40A3.7, F40H3.6, F41B4.1, F45E10.2, F48F5.6, F53A2.1, F59A6.2, F59F5.5, faxc-2, flp-10,
flp-11, frpr-1, frpr-11, frpr-12, gab-1, gfrl-1, glb-20, glb-32, glb-9, glc-4, gnrr-5, gnrr-6, goa-1, gpa-16, gur-3, H06A10.1, hot-4, ins-1, insc-1, inx-13, inx-19, inx-7, K03A11.9, K06A4.2, K10C9.7,
kel-8, lgc-37, lgc-38, lim-7, lin-29, lin-41, lron-13, M04C7.3, mab-21, mab-9, maf-1, mctp-1, mec-6, mgl-1, mgl-2, mod-1, mps-3, mps-4, mpz-1, ncs-5, neto-1, nhr-83, nlp-59, nlp-67, nmr-1,
npr-12, npr-2, npr-24, npr-25, npr-3, npr-37, npr-42, npr-43, npr-45, nssp-18, nssp-64, nssp-67, nssp-73, nssp-91, nsy-7, octr-1, oig-1, pax-2, pbo-6, pdfr-1, pnc-1, prmn-1, rab-6.1, rga-6, rig-1,
rig-6, rnp-9, rund-1, sax-3, seb-3, ser-2, shl-1, slc-28.2, smf-3, smp-1, snt-2, sol-1, spch-2, sprr-3, srab-12, sulp-2, T02E1.8, T25B6.4, T27E4.5, tbc-16, tmem-138, tmem-189, twk-40, tyra-3, unc-17,
unc-3, unc-36, unc-8, unc-82, unc-9, vab-15, W07A12.8, Y18H1A.18, Y40B10A.9, Y50D4B.2, Y54G11A.1, zag-1, ZC266.1, ZC581.9, ZK1290.14, ZK1307.7, ZK185.2, ZK673.5, ZK816.1, zmp-5

Structure: PVC
Neuron class of two interneurons with cell bodies situated in the lumbar ganglia.
Identifier: WBbt:0005840
Parent terms: is a command interneuron
Child terms with annotated genes: PVCR (81); PVCL (261)
